Organism: Homo sapiens
Source: Harmonizome dataset PFOCR Pathway Figure Associations 2024
Set type: pathway
Association: protein-pathway associations extracted from figures in published literature
Measurement: association by literature curation

Genes (14):
BRD4, CBX3, E2F4, EP300, ESR1, GATA4, HES1, HES5, NRARP, PPARG, PRDM9, SMAD2, SMAD3, TGFBR1

Gene set: PMC10527059__F8
Presenilin-1-Derived Circular RNAs: Neglected Epigenetic Regulators with Various Functions in Alzheimer’s Disease (Pathway Figure Optical Character Recognition, )
Study: PMC10527059
Link: https://pfocr.wikipathways.org/figures/PMC10527059__F8.html
